Organism: Homo sapiens
Source: DrugCentral

Targets (4):
- FCGRT (Fc gamma receptor and transporter): binding agent; mechanism of action; pKd 7.28; membrane receptor
- FCGR3A (Fc gamma receptor IIIa): binding agent; mechanism of action; pKd 7.55; membrane receptor
- TNFRSF17 (TNF receptor superfamily member 17): binding agent; mechanism of action; pKd 9; tumour-associated antigen
- FCGR1A (Fc gamma receptor Ia): binding agent; mechanism of action; pKd 8.15; membrane receptor

Compound: belantamab mafodotin
